Gene set: Integrase Zn
Species: Homo sapiens
Database: Enrichr library Pfam Domains 2019
Set type: genes whose proteins contain a domain or belong to a family
Resource: https://pfam.xfam.org/

Genes (9):
HERVK_113, ERVK-18, ERVK-19, ERVK-25, ERVK-6, ERVK-8, ERVK-7, ERVK-10, ERVK-11
